# abnormal development of neural tube

Organism: Xenopus laevis
Source: Xenbase phenotype annotations

An abnormal development of the neural tube.

Genes whose perturbation gives this phenotype (4):
- abl2.L (ABL proto-oncogene 2, non-receptor tyrosine kinase L homeolog): mRNA injection PMID:22305799
- abl2.S (ABL proto-oncogene 2, non-receptor tyrosine kinase S homeolog): mRNA injection PMID:22305799
- foxi1.L (forkhead box I1 L homeolog): morpholino injection PMID:17229765
- foxi1.S (forkhead box I1 S homeolog): morpholino injection PMID:17229765

Identifier: XPO:0131853
